activation of protein kinase activity
Drosophila melanogaster, Gene Ontology annotations

Any process that initiates the activity of an inactive protein kinase.

Identifier: GO:0032147
Parent terms: is a positive regulation of protein kinase activity
Aspect: biological process
Evidence codes: IDA direct assay

Genes annotated directly (1):
- bora (aurora borealis): involved in, IDA PMID:16890155
